Gene set: BIOCARTA_EIF4_PATHWAY
Species: Homo sapiens
Database: MSigDB 2026.2.Hs, BioCarta pathways
Description: Regulation of eIF4e and p70 S6 Kinase. eIF-4F and p70 S6 kinase play critical roles in translational regulation. eIF-4F is a complex whose functions include the recognition of the mRNA 5' cap structure (eIF-4E), delivery of an RNA helicase to the 5' region (eIF-4A), bridging of the mRNA and the ribosome (eIF-4G), and circularization of the mRNA via interaction between eIF-4G and the poly(A) binding protein (PABP). Several stimuli, including growth factors and cytokines, regulate the eIF-4 complex and p70 S6 kinase by initiating a phosphorylation cascade involving the sequential activation of PI3-K, PDK1/2, Akt/PKB, and FRAP/mTOR kinase. FRAP/mTOR, together with an unidentified kinase, phosphorylates 4E-BP, leading to its dissociation from and activation of eIF-4E. MNK1/2, activated by ERK and p38 MAPK, phosphorylates and activates eIF-4E. Both processes contribute to the association of eIF-4E and eIF-4G to form the active eIF-4F complex, a necessary component of the 48S initiation complex. Phosphorylation of ribosomal protein S6 by p70 S6 kinase stimulates the translation of mRNAs with a 5' oligopyrimidine tract which typically encode components of the protein synthesis.

Members (24):
AKT1, EIF4A1, EIF4A2, EIF4E, EIF4EBP1, EIF4G1, EIF4G2, EIF4G3, GHR, IRS1, MAPK1, MAPK14, MAPK3, MKNK1, MTOR, PABPC1, PDK2, PDPK1, PIK3CA, PIK3R1, PRKCA, PRKCB, PTEN, RPS6KB1
